# reboxetine

Organism: Homo sapiens
Source: Harmonizome dataset CTD Gene-Chemical Interactions
Set type: chemical
Association: gene-chemical associations by manual literature curation
Measurement: association by literature curation

Genes (7):
- AGT (angiotensinogen)
- DBH (dopamine beta-hydroxylase)
- FOS (Fos proto-oncogene, AP-1 transcription factor subunit)
- NTRK2 (neurotrophic receptor tyrosine kinase 2)
- REN (renin)
- SLC6A2 (solute carrier family 6 member 2)
- SLC6A3 (solute carrier family 6 member 3)

Link: http://ctdbase.org/detail.go?type=chem&acc=C074679
